# cellularization cleavage furrow

Organism: Drosophila melanogaster
Source: FlyBase phenotype annotations (phenotypic class, or the anatomical structure affected)

Genes whose perturbation gives this phenotype (1):
- Khc (Kinesin heavy chain): Khc<27> PMID:37955925
